Neoniphon sammara: curated Gene Ontology annotations
Source: UniProt-GOA
Evidence codes: ISS sequence or structural similarity

11-cis retinal binding (molecular function, GO:0005502)
- rho (Rhodopsin): enables, ISS

G protein-coupled photoreceptor activity (molecular function, GO:0008020)
- rho: enables, ISS

membrane (cellular component, GO:0016020)
- rho: located in, ISS

photoreceptor disc membrane (cellular component, GO:0097381)
- rho: located in, ISS

plasma membrane (cellular component, GO:0005886)
- rho: located in, ISS

G protein-coupled opsin signaling pathway (biological process, GO:0016056)
- rho: involved in, ISS

absorption of visible light (biological process, GO:0016038)
- rho: involved in, ISS

transducin-mediated opsin signaling pathway (biological process, GO:0141190)
- rho: involved in, ISS
